Organism: Sus scrofa
Source: Gene Ontology annotations
Aspect: biological process
Evidence codes: IBA biological aspect of ancestor; IEA electronic annotation

Genes annotated directly (2):
- A0A8W4FIF9: involved in, IEA; IBA
- GLUL (glutamate-ammonia ligase): involved in, IEA; IBA

Shown not to apply (1):
- LGSN (lengsin, lens protein with glutamine synthetase domain): involved in, IBA

GO term: L-glutamine biosynthetic process
The chemical reactions and pathways resulting in the formation of L-glutamine.
Identifier: GO:1901704
Synonyms: L-glutamine anabolism; L-glutamine biosynthesis; L-glutamine formation; L-glutamine synthesis
Parent terms: is a L-glutamine metabolic process; is a glutamate family amino acid biosynthetic process
